Organism: Xenopus laevis
Source: Gene Ontology annotations
Aspect: biological process
Evidence codes: IEA electronic annotation

Genes annotated directly (1):
- plgrkt.L (plasminogen receptor, C-terminal lysine transmembrane protein L homeolog): acts upstream of or within, IEA

GO term: positive regulation of plasminogen activation
Any process that increases the rate, frequency or extent of plasminogen activation. Plasminogen activation is the process in which plasminogen is processed to plasmin.
Identifier: GO:0010756
Parent terms: is a regulation of plasminogen activation; is a positive regulation of protein processing
Regulates: positively regulates plasminogen activation
